Organism: Homo sapiens
Source: miEAA, NPInter mature

microRNAs (10):
hsa-miR-130a-3p hsa-miR-181b-3p hsa-miR-186-3p hsa-miR-23a-3p hsa-miR-23b-3p hsa-miR-23c hsa-miR-365a-3p hsa-miR-365b-3p hsa-miR-4262 hsa-miR-7-2-3p

microRNA set: AC004692.4
